EPHB3 (EPH receptor B3)
Homo sapiens, KEA3, GTEx.coexp library

Content: genes co-expressed with the kinase across GTEx samples

Co-expressed genes (300):
PARD6G, NKPD1, NIPAL2, BAIAP2, WNT3, GGT6, ZNF750, COL7A1, IPPK, PKP3, ASPRV1, RAB27B, NHSL3, SPTLC3, AHNAK2, POF1B, HES2, SLC61A1, VAV3, LARGE2, EFNA4, CBLC, RHOV, CASP14, PPP1R13L,
EPHX3, OVOL2, CYP4F22, JUP, PGLYRP3, COL17A1, MINK1, IL36B, ZNF57, TLCD3A, PKP1, LAMB4, SFN, TMPRSS13, GSDMA, EPN3, KRT10, LGALS7, ELOVL4, LINC00640, KLK5, GSDMC, AADACL2, TFAP2C, PLA2G4F,
KRT1, PHLDB3, ELOVL1, RHBDL2, KDF1, KLK11, GAL3ST4, SDC1, ELL3, PROM2, TNFRSF19, IRX4, STAP2, PLA2G2F, ACAD9, IL37, KLF4, CWH43, ANKRD35, ADGRF2P, DSC1, LINC02560, LY6G6C, VANGL2, RNF225,
LINC02247, RAPGEFL1, SH3GL1, MYCL, GJB4, CERS3, MARK2, EXPH5, SPPL3, LIPK, NCCRP1, KLF3, LYPD3, NIPAL1, CENPP, OVOL1-AS1, RARG, ATP6V1C2, TNS4, KLF5, DSP, SP6, BPIFC, IL17RE, MAPK13,
IRX2, ESRP2, TINCR, STK24, SDR9C7, PTK6, ZBTB7B, LINC01805, WNT7B, SPINT1, LY6D, TET3, CARD14, SERPINB12, TMEM79, TOP6BL, PGAP2, GRHL1, STARD5, KCNK7, FLG2, CDC42BPG, HR, THEM5, IGFL3,
SDR42E1, ALOX12B, CXADR, REEP4, MLIP-IT1, KPRP, KRT23, GPR87, IDE, DMKN, XKRX, LAD1, POU2F3, SACK1G, PGLYRP4, CPA4, DSG1, IL20RA, CDSN, GRHL3, IGFL2, IGSF3, DEGS1, GAN, LGALSL,
SCEL, KRT5, TACSTD2, CLEC2A, NECTIN1, ARHGEF5, ERBB2, BNIPL, IL36R, ACVR2A, IL36RN, ARHGEF19, DNMBP, PSAPL1, ACER1, ACVR1B, PLEKHN1, CDCP1, EFNA3, TFAP2A, RAB40C, RNF39, PLA2G4E, C19orf33, MPZL3,
SDR16C5, RCC2, CHMP4C, ALDH3B2, CCDC120, JMJD7, SLURP1, SACK1C, KLK7, TGM5, PERP, RNF227, NIPAL4, IL18, TMEM134, INKA1, LORICRIN, IFFO2, GPRIN2, RAB38, SERPINB5, EDDM13, RAB25, RASSF10, DLX5,
OSBPL2, GJB3, MIR205HG, LRP4-AS1, MST1R, RORA, GJB5, SLC39A2, SLC35F2, BICD2, HS3ST6, CD207, TRIM29, SEMA3F, KLRF2, ABCA12, CASZ1, SBSN, SERPINB7, NECTIN4, CTNNBIP1, LYPD5, SERPINA12, SYT8, ETV3,
KLK8, RDH12, KRT80, RPS6KB2, IRX3, SACK1B, PLA2G3, LCE2B, HNRNPA1P33, PNPLA1, GATA3, LYPD6B, CELSR1, RNF43, SH2D3A, TMEM254, KPLCE, GRB7, SLC10A6, UNC93A, SGPL1, CDHR1, EPS8L1, IL20RB, DSC3,
WNT4, HOPX, SULT2B1, ADGRF4, EVPL, CALML5, SACK1H, TPRG1, C6orf132, KRTDAP, ESRP1, GLTP, CLTB, WFDC5, TCHP, CAPNS2, TMEM45A, KLC3, OVOL1, HOXC13-AS, FAM110A, FOXN1, DEGS2, TP63, BLMH,
CAMSAP3, LIPM, RDH13, TP53AIP1, CRB3, MLANA, KRT14, INAVA, DLX3, CLDN1, FLG, KRT77, IQANK1, SACK1F, GRHL2, CD1A, TUFT1, C2CD4D, DAPL1, IRF6, SLC12A9-AS1, ALOXE3, C3orf52, SPTSSB, DLK2
